# PINK1 (PTEN induced kinase 1)

Organism: Homo sapiens
Source: KEA3, GTEx.coexp library
Content: genes co-expressed with the kinase across GTEx samples

Co-expressed genes (300):
ABHD8 ACBD5 ACO2 ACOT13 ACOT8 ACYP2 ADCY2 ADORA1 AGPAT3 AK1 AKAP6 AKTIP ALDH5A1 ALKBH5 AMIGO1 AMN1 AMOT AMZ2 ANAPC11 ANKRD46 ANO5 AP3S2 APOO ASB1 ASRGL1
ATP1A2 ATP5MJ ATPAF1 B3GALT1 BAALC BABAM1 BIN1 BTBD1 BTRC C22orf39 CACNA2D1 CACNA2D3 CACNB1 CAP2 CAPN3 CCDC106 CCDC92 CD99L2 CDH20 CDIP1 CEBPZOS CFAP263 CIPC CISD1 CLCN4
CMC2 COA5 COA6 COA8 COBL COPS4 COPS5 COPS9 COX6C COXFA4 CPEB3 CRIPT CTNNA2 CTNND2 CWC15 DBNDD1 DCAF6 DDN DGCR6 DIS3L DMAC2L DNAJA2 DNAJC28 DNAJC7 DOK5
DUSP26 DVL1 DYNLL2 EEF1A2 ELOC EPM2A ERI3 ETFRF1 EVI5L FAHD2B FAM161B FAM217B FAM219A FAM50B FBXL17 FDX2 FKBP3 FMC1 FNDC5 FOXO4 FSD1L FUNDC1 FXR1 FXR2 FZD9
GABARAPL2 GCSH GDF1 GET1 GHITM GMPR GPRC5B GRSF1 GSK3A GTF2H5 GTF3C6 HABP4 HAGH HBS1L HDAC11 HDDC2 HINT3 HOMER1 HSDL2 IL17D IPO13 ISCA1 KAT14 KIAA0232 KIF1B
KIF1C KIFBP KLHDC3 LANCL2 LCMT1 LIN7B LINC00515 LINC00882 LINC01285 LINC01563 LINC01963 LNCOC1 LRRC20 LTAP1 LYRM2 LYRM7 MAP4 MAPDA MAPRE3 MECR MED9 MEGF10 MICOS13 MKKS MOCS2
MON1A MPC2 MRO MRPL28 MRPL41 MRPS28 MYL6B MYORG MYPOP NAA38 NABP2 NAP1L4 NDRG2 NDUFA2 NDUFA3 NDUFA5 NDUFA7 NDUFA8 NDUFAF1 NDUFAF6 NDUFB5 NDUFB6 NDUFB8 NDUFB9 NDUFC1
NDUFC2 NDUFS1 NDUFS3 NDUFS7 NDUFV3 NEIL2 NEURL1 NF2 NFS1 NGRN NIPSNAP2 NKIRAS1 NT5M NTPCR NUDCD3 NUDT3 NXPE3 OAZ2 OSBPL1A OTUD6B-AS1 P2RX6 PAIP2 PCMT1 PCYT1B PDHX
PEX10 PFDN6 PFKM PFN2 PGP PHYHIPL PIN1 PKIA PLA2G4C PLEKHM2 PNPLA4 POLR2I POLR2J POPDC3 PPP1R3F PRADC1 PRKN PRSS56 PSMD4 PTGES2 PTGR2 PTRHD1 RAB40B RABEP1 RB1CC1
RBFOX1 RNF14 RNF157 RNF208 RPUSD3 RTN2 RYR3 S100A1 SAP18 SCAPER SCHIP1 SCRN3 SELENOW SERP2 SETD3 SHISA4 SIRAL1 SIRT2 SIRT3 SLC25A33 SLC25A5-AS1 SLC4A1AP SLIRP SNAP47 SNAPC5
SNHG33 SNN SNRNP25 SNRNP27 SNTA1 SOX9-AS1 SPATA2 SPRYD7 ST3GAL3 STAU2 STK32C STOML1 STUB1 SUCLA2 TAPT1 TARS3 TATDN3 TERF2 TEX2 TMEM38A TSPYL1 TSR2 TTC1 TTL TUSC2
TXNL4A UBAC1 UBE2D4 UBE2M UBE2QL1 UBL7 UQCR10 UROS VAPB VBP1 VDAC3 WDFY3-AS2 WSB2 XTBD1 YWHAE ZBTB47 ZCCHC17 ZCRB1 ZER1 ZFHX4-AS1 ZNF428 ZNF710-AS1 ZNF853 ZSCAN16-AS1 ZYG11B
